Organism: Schizosaccharomyces pombe
Source: PomBase single-locus phenotype annotations

Genes whose perturbation gives this phenotype (2):
- gsa1 (glutathione synthetase large and small subunit Gsa1): gsa1delta (deletion, Substance quantification) PMID:27005325
- gcs1 (glutamate-cysteine ligase Gcs1): gcs1delta (deletion, Substance quantification) PMID:27005325

Phenotype: ophthalmic acid absent from cell
A cell phenotype observed in the vegetative growth phase of the life cycle in which the amount of ophthalmic acid measured in a cell is too low to detect.
Identifier: FYPO:0005881
Synonyms: ophthalmic acid absent from cell during vegetative growth
Parent terms: is a substance absent from cell during vegetative growth
